regulation of animal organ morphogenesis
Rattus norvegicus, Gene Ontology annotations

Any process that modulates the frequency, rate or extent of animal organ morphogenesis.

Identifier: GO:2000027
Parent terms: is a regulation of anatomical structure morphogenesis
Regulates: regulates animal organ morphogenesis
Child terms with annotated genes: regulation of animal organ formation (33); regulation of polarized epithelial cell differentiation (1); regulation of odontogenesis (24); regulation of mesodermal cell fate specification (6); regulation of branching involved in salivary gland morphogenesis (11); regulation of branching involved in mammary gland duct morphogenesis (5); regulation of ureteric bud formation (4); regulation of establishment of planar polarity (8); regulation of branching involved in ureteric bud morphogenesis (24); positive regulation of animal organ morphogenesis (42); negative regulation of animal organ morphogenesis (3); regulation of otic vesicle morphogenesis (1); regulation of metanephric S-shaped body morphogenesis (1); regulation of metanephric comma-shaped body morphogenesis (1); regulation of heart morphogenesis (9)
Aspect: biological process
Evidence codes: IEA electronic annotation; ISO sequence orthology

Genes annotated directly (2):
- Tbx1 (T-box transcription factor 1): acts upstream of or within, ISO
- Tgfb1 (transforming growth factor, beta 1): involved in, IEA

Further genes annotated to more specific terms (97):
- Maged1 (MAGE family member D1)
- Asz1 (ankyrin repeat, SAM and basic leucine zipper domain containing 1)
- Prkcb (protein kinase C, beta)
- Fgf8 (fibroblast growth factor 8)
- Agtr1a (angiotensin II receptor, type 1a)
- Agtr1b (angiotensin II receptor, type 1b)
- Vegfa (vascular endothelial growth factor A)
- Six4 (SIX homeobox 4)
- Fgf2 (fibroblast growth factor 2)
- Pax9 (paired box 9)
- Pou5f1 (POU class 5 homeobox 1)
- Gata3 (GATA binding protein 3)
- Cited2 (Cbp/p300 interacting transactivator with ED-rich tail 2)
- Hoxa11 (homeobox A11)
- Wnt2b (Wnt family member 2B)
- Robo2 (roundabout guidance receptor 2)
- Sfrp2 (secreted frizzled-related protein 2)
- Nog (noggin)
- Sfrp5 (secreted frizzled-related protein 5)
- Agt (angiotensinogen)
- Fgf10 (fibroblast growth factor 10)
- Sfrp1 (secreted frizzled-related protein 1)
- Grem1 (gremlin 1, DAN family BMP antagonist)
- Wnt5a (Wnt family member 5A)
- Lgr4 (leucine-rich repeat-containing G protein-coupled receptor 4)
- Csf1 (colony stimulating factor 1)
- Fgfr1 (Fibroblast growth factor receptor 1)
- Apc (APC regulator of WNT signaling pathway)
- Ift88 (intraflagellar transport 88)
- Pdgfa (platelet derived growth factor subunit A)
- Fgf7 (fibroblast growth factor 7)
- Wnt10a (Wnt family member 10A)
- Ctnnb1 (catenin beta 1)
- Cdh1 (cadherin 1)
- Gata5 (GATA binding protein 5)
- Gdnf (glial cell derived neurotrophic factor)
- Spag6l (sperm associated antigen 6-like)
- Wnt4 (Wnt family member 4)
- Tnfrsf11b (TNF receptor superfamily member 11B)
- Spry1 (sprouty RTK signaling antagonist 1)
- Tnf (tumor necrosis factor)
- Smo (smoothened, frizzled class receptor)
- Ajap1 (adherens junctions associated protein 1)
- Sp6 (Sp6 transcription factor)
- Snai2 (snail family transcriptional repressor 2)
- Wnt2 (Wnt family member 2)
- Sapcd2 (suppressor APC domain containing 2)
- Hoxd11 (homeobox D11)
- Ngfr (nerve growth factor receptor)
- Six2 (SIX homeobox 2)
- Bmp7 (bone morphogenetic protein 7)
- Pax2 (paired box 2)
- Fgf1 (fibroblast growth factor 1)
- Etv5 (ETS variant transcription factor 5)
- Shh (sonic hedgehog signaling molecule)
- Sulf1 (sulfatase 1)
- Tacstd2 (tumor-associated calcium signal transducer 2)
- Dkk1 (dickkopf WNT signaling pathway inhibitor 1)
- Bmp4 (bone morphogenetic protein 4)
- Btbd7 (BTB domain containing 7)
- Hgf (hepatocyte growth factor)
- Ar (androgen receptor)
- Jhy (junctional cadherin complex regulator)
- Ntn4 (netrin 4)
- Cav3 (caveolin 3)
- Sox8 (SRY-box transcription factor 8)
- Wnt3a (Wnt family member 3A)
- Cd34 (CD34 molecule)
- Stox1 (storkhead box 1)
- Frs2 (fibroblast growth factor receptor substrate 2)
- Hoxb7 (homeo box B7)
- Vangl2 (VANGL planar cell polarity protein 2)
- Met (MET proto-oncogene, receptor tyrosine kinase)
- Mesp1 (mesoderm posterior bHLH transcription factor 1)
- Pkhd1 (PKHD1 ciliary IPT domain containing fibrocystin/polyductin)
- Six1 (SIX homeobox 1)
- Ednra (endothelin receptor type A)
- Edn1 (endothelin 1)
- Bmpr1a (bone morphogenetic protein receptor type 1A)
- Runx2 (RUNX family transcription factor 2)
- Fgf3 (fibroblast growth factor 3)
- Robo1 (roundabout guidance receptor 1)
- Hoxc11 (homeobox C11)
- Agtr2 (angiotensin II receptor, type 2)
- Sall1 (spalt-like transcription factor 1)
- Dmrt3 (doublesex and mab-3 related transcription factor 3)
- Wt1 (WT1 transcription factor)
- Bmp2 (bone morphogenetic protein 2)
- Mir875 (microRNA 875)
- Sox9 (SRY-box transcription factor 9)
- Rspo2 (R-spondin 2)
- Phb2 (prohibitin 2)
- Fgfr4 (fibroblast growth factor receptor 4)
- Lhx1 (LIM homeobox 1)
- Msx1 (msh homeobox 1)
- Apcdd1 (APC down-regulated 1)
- Dicer1 (dicer 1 ribonuclease III)
